SLC15A2 (Homo sapiens): relations recorded in curated interaction databases

SLC15A2 interacts with ADAM12 (IntAct/BioGRID) [PMID 32296183]; ANKS1A (BioGRID) [PMID 32296183]; AQP1 (IntAct/BioGRID) [PMID 32296183]; C11orf87 (IntAct/BioGRID) [PMID 32296183]; CHRD (IntAct/BioGRID) [PMID 32296183]; ENKD1 (IntAct/BioGRID) [PMID 32296183]; H1-2 (IntAct/BioGRID) [PMID 30021884]; KLHL38 (IntAct/BioGRID) [PMID 32296183]; KPRP (IntAct/BioGRID) [PMID 32296183]; KRT34 (IntAct/BioGRID) [PMID 32296183]; KRTAP12-2 (IntAct/BioGRID) [PMID 32296183]; KRTAP12-3 (IntAct/BioGRID) [PMID 32296183]; KRTAP15-1 (IntAct/BioGRID) [PMID 32296183]; KRTAP26-1 (IntAct/BioGRID) [PMID 32296183]; KRTAP6-3 (BioGRID) [PMID 32296183]; LMO4 (IntAct/BioGRID) [PMID 32296183]; NHERF4 (HPRD) [PMID 15553237]; NTAQ1 (IntAct/BioGRID) [PMID 32296183]; OTX1 (IntAct/BioGRID) [PMID 32296183]; PDZK1 (HPRD) [PMID 15553237]; PITX1 (IntAct/BioGRID) [PMID 32296183]; PLSCR4 (IntAct/BioGRID) [PMID 32296183]; SMARCC1 (IntAct/BioGRID) [PMID 32296183]; TENT5B (IntAct/BioGRID) [PMID 32296183]; TLX3 (IntAct/BioGRID) [PMID 32296183].
SLC15A2 interacts with UQCRH (BioGRID) [PMID 26344197]; VENTX (IntAct/BioGRID) [PMID 32296183]; WWOX (IntAct/BioGRID) [PMID 32296183].